Organism: Drosophila melanogaster
Source: FlyEnrichr library GO Biological Process GeneRIF Predicted zscore
Set type: genes predicted for the term from their co-expression with genes already linked to it

Genes (44):
- seq (sequoia)
- AGO1 (Argonaute-1)
- ths (thisbe)
- zld (zelda)
- noc (no ocelli)
- Pc (Polycomb)
- Tnks (tankyrase)
- numb (numb)
- EcR (Ecdysone receptor)
- ewg (erect wing)
- N (Notch)
- Eph (Eph receptor tyrosine kinase)
- emc (extra macrochaetae)
- Gug (Grunge)
- stau (staufen)
- TBPH (TAR DNA-binding protein-43 homolog)
- jing (jing)
- Delta (delta)
- pyd (polychaetoid)
- DCP2 (Decapping protein 2)
- mirr (mirror)
- Inx2 (Innexin 2)
- Utx (Utx histone demethylase)
- rump (rumpelstiltskin)
- PlexB (Plexin B)
- CtBP (C-terminal Binding Protein)
- RhoGAPp190 (Rho GTPase activating protein p190)
- grh (grainy head)
- ed (echinoid)
- trn (tartan)
- fz (frizzled)
- S (Star)
- gukh (GUK-holder)
- Psi (P-element somatic inhibitor)
- Wnt5 (Wnt oncogene analog 5)
- dlp (dally-like)
- sdk (sidekick)
- chn (charlatan)
- pon (partner of numb)
- wde (windei)
- brat (brain tumor)
- fz2 (frizzled 2)
- shg (shotgun)
- Sxl (Sex lethal)

Set: establishment or maintenance of polarity of embryonic epithelium (GO:0016332)
